# Bladder_Blaveri05_30genes_SCCvsTCC

Organism: Homo sapiens
Source: GeneSigDB
Tissue: Bladder
Study organism: Human
Platform: Custom cDNA Array
Source paper: PMID 15930339, Table31

Table 3. PAM classifier of SCC versus TCC * Genes are sorted according to the best prediction between classes. † All genes have been sequence verified. ‡ The fold change of SCC to TCC expression. § Gene belonging in the classifier when considering only SCC and TCC cases with “pure” histologic features.

Genes (29):
APBA1, BNC1, CA2, CAD, CLDN4, COL17A1, DSC2, ELL2, EPCAM, ERBB2, GATA3, GPD1L, HBEGF, IL13RA2, KRT14, KRT16, KRT5, LDB3, LGALS7, MAF, MMP3, PI3, PTHLH, PURA, S100A7,
S100A8, S100P, SFN, SLC9A1
